# formation of anatomical boundary (GO:0048859)

Organism: Mus musculus
Source: miEAA, GO Annotations indirect mature

microRNAs (34):
- mmu-miR-665-3p
- mmu-miR-17-5p
- mmu-miR-126a-5p
- mmu-miR-26a-5p
- mmu-miR-410-3p
- mmu-miR-210-3p
- mmu-miR-1195
- mmu-miR-1264-5p
- mmu-miR-1199-5p
- mmu-miR-1912-3p
- mmu-miR-669a-3-3p
- mmu-miR-133b-3p
- mmu-miR-467f
- mmu-miR-24-3p
- mmu-miR-804
- mmu-miR-546
- mmu-miR-133a-3p
- mmu-miR-344d-3p
- mmu-miR-669o-3p
- mmu-miR-344e-3p
- mmu-miR-129-5p
- mmu-miR-122-5p
- mmu-miR-27b-3p
- mmu-miR-15a-5p
- mmu-miR-466n-3p
- mmu-miR-425-5p
- mmu-miR-324-3p
- mmu-miR-5135
- mmu-miR-146b-5p
- mmu-miR-23b-3p
- mmu-miR-669a-3p
- mmu-miR-3089-5p
- mmu-miR-466f-3p
- mmu-miR-669m-3p
